Cell type: Adventitial Stromal Cell, spleen
Species: Homo sapiens
Database: Human Reference Atlas ASCT+B tables
Located in: Penicillar Arteriole; Inner PALS
Organ: spleen
References: https://doi.org/10.1111/imm.12469

Protein markers (2):
CD271+, CD271+/-
